# transcription repressor complex (GO:0017053)

Organism: Mus musculus
Source: miEAA, GO Annotations indirect mature

microRNAs (159):
mmu-miR-1187, mmu-miR-107-3p, mmu-miR-1952, mmu-miR-140-5p, mmu-miR-290a-5p, mmu-let-7b-5p, mmu-miR-5135, mmu-miR-150-5p, mmu-miR-466k, mmu-miR-466p-3p, mmu-miR-876-5p, mmu-miR-208a-3p, mmu-miR-873a-5p, mmu-miR-466l-5p, mmu-miR-582-5p, mmu-miR-466m-3p, mmu-miR-679-5p, mmu-miR-149-5p, mmu-miR-410-3p, mmu-miR-103-3p, mmu-miR-200b-3p, mmu-miR-133a-3p, mmu-miR-17-5p, mmu-miR-384-3p, mmu-miR-466m-5p,
mmu-miR-669c-3p, mmu-miR-200c-3p, mmu-miR-124-5p, mmu-miR-568, mmu-miR-541-5p, mmu-miR-216a-5p, mmu-miR-466j, mmu-miR-1192, mmu-miR-344d-3p, mmu-miR-466n-5p, mmu-miR-466d-5p, mmu-miR-292a-5p, mmu-miR-375-3p, mmu-miR-3089-5p, mmu-miR-34a-5p, mmu-miR-297a-5p, mmu-miR-216b-5p, mmu-miR-223-3p, mmu-miR-1906, mmu-miR-5101, mmu-miR-7b-5p, mmu-miR-16-5p, mmu-miR-362-5p, mmu-miR-511-3p, mmu-miR-1a-3p,
mmu-miR-1198-5p, mmu-miR-200a-3p, mmu-miR-1930-5p, mmu-miR-151-5p, mmu-miR-466a-5p, mmu-miR-669m-5p, mmu-miR-297c-5p, mmu-miR-22-3p, mmu-miR-499-5p, mmu-miR-466e-5p, mmu-miR-324-3p, mmu-miR-302a-3p, mmu-miR-3963, mmu-miR-466c-3p, mmu-miR-136-5p, mmu-miR-687, mmu-miR-466f-3p, mmu-miR-3059-5p, mmu-miR-146a-5p, mmu-miR-20a-5p, mmu-miR-467f, mmu-miR-742-3p, mmu-miR-500-3p, mmu-miR-30a-5p, mmu-miR-29a-3p,
mmu-miR-141-3p, mmu-miR-19b-3p, mmu-miR-29b-3p, mmu-miR-706, mmu-miR-10b-5p, mmu-miR-128-3p, mmu-miR-1264-3p, mmu-miR-7a-5p, mmu-miR-138-5p, mmu-miR-361-5p, mmu-miR-449a-5p, mmu-miR-669k-3p, mmu-miR-3082-5p, mmu-miR-125b-5p, mmu-miR-15a-5p, mmu-miR-186-5p, mmu-miR-1927, mmu-miR-466h-5p, mmu-miR-182-5p, mmu-miR-29c-3p, mmu-miR-297b-5p, mmu-miR-3080-3p, mmu-miR-195a-5p, mmu-miR-466i-3p, mmu-miR-692,
mmu-miR-329-3p, mmu-miR-27a-5p, mmu-miR-26a-5p, mmu-miR-3065-5p, mmu-miR-3961, mmu-miR-1195, mmu-miR-155-5p, mmu-miR-466q, mmu-miR-346-5p, mmu-miR-804, mmu-miR-466o-3p, mmu-miR-3473c, mmu-miR-10a-5p, mmu-miR-5113, mmu-miR-122-5p, mmu-miR-24-3p, mmu-miR-142a-3p, mmu-miR-709, mmu-miR-758-3p, mmu-miR-883b-3p, mmu-miR-301b-3p, mmu-miR-30e-5p, mmu-miR-3108-5p, mmu-miR-129-5p, mmu-miR-206-3p,
mmu-miR-298-5p, mmu-miR-677-5p, mmu-miR-344e-3p, mmu-miR-139-5p, mmu-miR-1194, mmu-miR-34b-5p, mmu-miR-181a-5p, mmu-miR-669f-3p, mmu-miR-466b-3p, mmu-miR-466p-5p, mmu-miR-450b-5p, mmu-miR-1955-3p, mmu-miR-466i-5p, mmu-miR-669h-3p, mmu-miR-377-3p, mmu-miR-30c-5p, mmu-miR-208b-3p, mmu-miR-1199-5p, mmu-miR-133a-5p, mmu-miR-9-5p, mmu-miR-883a-3p, mmu-miR-470-5p, mmu-miR-212-3p, mmu-miR-665-3p, mmu-miR-340-5p,
mmu-miR-1897-5p, mmu-miR-1964-5p, mmu-miR-695, mmu-miR-501-3p, mmu-miR-495-3p, mmu-miR-339-5p, mmu-miR-546, mmu-miR-5098, mmu-miR-362-3p
